Organism: Homo sapiens
Source: DSigDB
Evidence: ChEMBL activity

Targets (10):
- ATAD5 (ATPase family AAA domain containing 5): Potency 819.9 nM
- ATM (ATM serine/threonine kinase): Potency 707.9 nM; Potency 822.7 nM
- BLM (BLM RecQ like helicase): Potency 3548.1 nM
- KDM4A (lysine demethylase 4A): Potency 89125.1 nM
- L3MBTL1 (L3MBTL histone methyl-lysine binding protein 1): Potency 19952.6 nM
- MAPT (microtubule associated protein tau): Potency 15848.9 nM
- NFE2L2 (NFE2 like bZIP transcription factor 2): Potency 73.1 nM
- PADI2 (peptidyl arginine deiminase 2)
- PADI4 (peptidyl arginine deiminase 4): IC50 2500.0 nM
- POLB (DNA polymerase beta): Potency 10000.0 nM

Compound: streptonigrin
